ZNF197 (zinc finger protein 197)
Homo sapiens, ChEA3 tissue library, prostate

Content: genes co-expressed with the factor in samples of this tissue

Co-expressed genes (300):
CCNT2, ANKAR, PTPN4, CAPN7, HYCC2, ZNF852, TSLIG2, CLASP2, UBR3, ZNF621, CLHC1, PLGLB1, HIBCH, SNRK, ZNF493, EPC2, RBM5, WDFY1, MAP3K2, AKAP19, CARF, GOLGA4, KANSL1L, ATAD2B, ACVR2A,
INO80D, ZNF721, CRBN, DCAF17, SPICE1, TTC14, ZNF782, HTR2B, SENP7, ZNF141, USF3, CCDC66, PGBD2, GOLGB1, RCOR3, GCC2, TET2, ALS2, HEATR5B, ATF2, LRP2BP, SPOPL, ZNF514, PHOSPHO2, ZNF708,
CXCR6, MBD5, PLEKHM3, TRNT1, PHC3, RC3H1, NKTR, USP34, KIDINS220, CREB1, WDR19, TLK1, KIAA0825, RGPD6, STRN, RANBP2, ACVR2B, PIKFYVE, BRWD1, INPP4A, BMPR2, QTMAN, CENPC, DNAJC27, OXNAD1,
ZNF780B, CD302, CRYBG3, RP11-646I6.3, SETD2, ARL5A, SCRN3, ZNF776, REV1, TTC21B, ULK4, ABRAXAS1, SOS1, CCDC148, ZNF224, ZNF441, AMN1, KCNJ13, ZNF808, DNAH14, ZNF81, BIRC6, RNF103, KRABD5, ZNF773,
ZBTB37, RP11-33B1.1, CFAP44, RMDN2, FBXO11, ZNF417, DNAJC10, ASB14, IKZF2, DYNAP, ATP8A1, MAGI1, KCTD18, TYW5, ZNF528, DOP1A, SLC35A3, UTS2B, NGLY1, UBN2, SPDYA, ICA1L, SF3B1, CCSER1, ALMS1,
CFL1P1, PCMTD1, STAM2, ZNF667, ZNF559-ZNF177, EIF2AK3, CPLANE1, ZNF559, ZFP14, ANKRD44, VPS54, SHPRH, USP45, ZNF233, THUMPD2, TTC3, TIAM2, CEP350, ZNF280D, ZNF638, CPN2, BLTP1, EPB41L5, FBXL2, RNF180,
ZNF90P1, ZNF549, FAM47E, HELZ, KAT2B, ZNF586, RP11-226E21.4, PLA2R1, ZNF616, MGAT4A, NOTCH2NLA, ZKSCAN8, EXOG, WDFY3, POFUT3, EPC1, TAB3, PARD3B, ZNF181, ELK4, DNM3, POU5F2, HSPE1P13, RP11-289A15.1, AC024560.3,
NXNL2, ATF7IP, SLC4A5, LCORL, PUS7L, ARHGAP15, ATP11B, KATNAL2, TEX9, SLX4IP, CC2D2A, MARCHF1, ZNF91, ZNF717, CFAP70, PPP4R3B, TIA1, ZNF483, EIF2AK2, ZNF235, MFSD6, DNAJB14, MED28, POLK, AFG2A,
NR2C2, ZNF529, SOCS5, MARCHF7, TPH2, CCDC171, RBM12B, CBLB, N4BP2, LATS1, NPHP1, FAM117B, ZNF117, RP11-9J18.1, WDR48, ZNF619, ZNF660, GPLD1, TBCK, ZNF662, XRN1, BCLAF3, ZNF551, PPP2R3A, ZNF43,
GPATCH2L, LCLAT1, CCDC186, B4GALNT2, PUM2, AC012513.4, DNAH6, RP11-1023L17.1, ZNF124, BRAF, ZNF33A, RAPGEF2, TIGD1, ZDHHC21, VPS13C, RNF144A, TRIP11, EPM2AIP1, ABCA5, RP11-453N18.1, TMC2, PXYLP1, TRAPPC11, FBXL4, ZNF548,
ZNF606, TAOK1, RIF1, CCDC39, ZNF780A, MOB1B, WDR33, ZNF891, LRRN3, ZNF33B, SMIM8, ZNF160, ZNF431, KIAA0232, GAB1, ZNF701, AC000367.1, TMEM106B, NPHP3, EFCAB6, ZNF264, RAPGEF4, IGFL4, RNF149, RP11-504P24.3,
ZNF480, TAMM41, SP3, AC124914.3, PFN1P2, ZNF587B, PPIP5K2, ERV3-1, CNTN4, AC008810.1, AL135745.1, ZNF836, ANKRD36, ZNF841, PHF3, AC079807.3, ZNF880, TARBP1, SBF2, PPP1CB, AC092881.1, TSEN2, HTRA4, LONRF2, NME9
